Organism: Homo sapiens
Source: CellMarker 2.0
Tissue: Prostate
Condition: Prostate Cancer

Marker genes (11):
- DCN (decorin): experiment (PMID 35322584)
- TNFAIP6 (TNF alpha induced protein 6): experiment (PMID 35322584)
- MT1A (metallothionein 1A): experiment (PMID 35322584)
- RGS5 (regulator of G protein signaling 5): experiment (PMID 35322584)
- MYH11 (myosin heavy chain 11): experiment (PMID 35322584)
- PTGDS (prostaglandin D2 synthase): experiment (PMID 35322584)
- FBLN1 (fibulin 1): experiment (PMID 35322584)
- APOD (apolipoprotein D): experiment (PMID 35322584)
- FGF2 (fibroblast growth factor 2): experiment (PMID 35322584)
- GJA4 (gap junction protein alpha 4): experiment (PMID 35322584)
- RSPO3 (R-spondin 3): experiment (PMID 35322584)

Cell type: Fibroblast, Prostate, Prostate Cancer
Cell Ontology: CL:0000057
Papers: Single-Cell RNA-seq Reveals a Developmental Hierarchy Super-Imposed Over Subclonal Evolution in the Cellular Ecosystem of Prostate Cancer. Advanced science (Weinheim, Baden-Wurttemberg, Germany) 2022 (PMID 35322584)
